YIPF7 (Homo sapiens): relations recorded in MSigDB transcription factor motif sets

YIPF7 has its expression controlled by CEBPB; FOXA1.